Organism: Mus musculus
Source: Rat Genome Database disease ontology annotations
Evidence codes: IMP mutant phenotype; ISO sequence orthology

Genes annotated directly (13):
- Abcb1a (ATP-binding cassette, sub-family B member 1A): ISO PMID:12746221
- Anxa1 (annexin A1): IMP PMID:22964301
- Col5a2 (collagen, type V, alpha 2): ISO from ClinVar PMID:25741868
- Cxcl10 (C-X-C motif chemokine ligand 10): ISO PMID:18405324
- Fcer2a (Fc receptor, IgE, low affinity II, alpha polypeptide): ISO from CTD PMID:11500085
- Il1b (interleukin 1 beta): ISO PMID:16006567
- Il1rn (interleukin 1 receptor antagonist): ISO PMID:15020061
- Mbp (myelin basic protein): ISO PMID:23245577
- Nfkbia (nuclear factor of kappa light polypeptide gene enhancer in B cells inhibitor, alpha): ISO PMID:16006567
- Ngb (neuroglobin): ISO PMID:19842562
- Rela (Rela proto-oncogene, NFKB subunit): ISO PMID:16006567
- Syf2 (SYF2 homolog, RNA splicing factor (S. cerevisiae)): ISO PMID:24301298
- Tnf (tumor necrosis factor): ISO PMID:16006567

Further genes annotated to more specific terms (75):
S100b, Tlr9, Olig2, Mavs, Trem2, Ndufa8, Col4a1, Tcf20, Tyrobp, Sh2d1a, Ripk3, Itgam, Cd68, Cxcl15, Oprm1, Calcr, Ccr1, Flna, Cx3cr1, Aif1, Calca, Camk2n1, Ifih1, Adrb2, Tlr4,
Mmp9, Il33, Ido1, Stat4, Rnasel, Pdcd1, E2f1, Rfc1, Bace1, Ace, Aqp4, Lta, Tbk1, Ticam1, Lcn2, Tlr3, Traf3, Rigi, Palb2, Irf5, Cd274, Selp, Cnp, Tlr2, Mmp2,
Cd40, Nefh, Fcgr4, Becn1, Dbr1, Vwf, Irf3, App, Slc13a3, Unc93b1, Il1rl1, Cd40lg, Nefl, Cdk5, Rnh1, Apoe, Mfn1, Plat, Ccr5, Gdnf, Dock8, Sting1, Ccr2, Snora31, Ina

Disease: encephalitis
A brain disease that is characterized as an acute inflammation of the brain with flu-like symptoms.
Identifier: DOID:9588
Synonyms: brain inflammation; Rasmussen's Syndrome; Rasmussen encephalitis; Rasmussen syndrome
Parent terms: is a Inflammation; is a brain disease
Child terms with annotated genes: limbic encephalitis (1); meningoencephalitis (7); Anti-N-Methyl-D-Aspartate Receptor Encephalitis (2); ENCEPHALITIS, ACUTE, INFECTION (VIRAL)-INDUCED, 11 (1); Infectious Encephalitis (64); encephalitis, acute, infection-induced, 12 (1)
